# ZNF524 (zinc finger protein 524)

Organism: Homo sapiens
Source: ChEA3 tissue library, skin
Content: genes co-expressed with the factor in samples of this tissue

Co-expressed genes (300):
NFKBIL1, PHLDA3, ZNF205, RHOD, STUB1, PPDPF, PWWP2B, CES2, CPTP, BBLN, GUK1, COPE, FKBP8, DNAJB2, GNB2, MZT2B, ATG4D, GIPC1, PPP1R14B, SCAND1, DNAL4, HOMER3, PRRG2, HSF1, ARL6IP4,
DDRGK1, CDC34, IZUMO4, PGLS, TOLLIP, RNF187, ARF5, BAD, TSR3, MAF1, ZNF787, EPS8L2, RBCK1, TMEM238, SLC25A39, ARRDC1, GPX1, FDXR, SDHAF1, C1orf122, SLC66A2, C19orf33, TMEM129, RNF126, DOHH,
MAP2K2, UBXN6, PACSIN3, INO80B-WBP1, SHARPIN, TMUB1, ZNF219, AP1S1, RASSF7, TLE5, CLTB, BORCS6, ADAT3, TSSC4, TRAF7, ESRRA, HSPB1, STARD10, ISOC2, SLC2A4RG, STX5, STK11, MVK, ADAM15, CCDC124,
RPS6KA4, GTPBP6, B4GALT2, KCTD17, TAX1BP3, RNF167, SLC25A6, UBALD1, AKT1S1, OVCA2, PLCD3, PDLIM4, MRPL41, FAM174C, FAU, DVL1, TMEM102, TMEM141, PEX10, ZBTB22, METRN, SSNA1, RBM42, ZNF653, USF2,
TMEM250, TRIP6, BAX, TSC22D4, FBXO2, CTDNEP1, LMAN2, SLC38A5, ZNF837, S100A16, MAPKAPK3, RPS6KB2, NAPRT, TRIR, MIB2, IL17RC, MLF2, NSMF, ETNK2, BCL2L1, ECI1, TSPO, EIF3F, FASTK, PRDX5,
SLC33A2, FBXW5, YDJC, APH1A, RPS2P5, EVI5L, GPR108, SYCE1L, ZNF282, ZNF777, ADRM1, ZBTB45, HRAS, TRABD, MVB12A, CDKN1A, PTGES2, TSSK6, RPL28, CHMP1A, NELFB, REEP4, TSPAN17, ABHD8, CORO1B,
MRPL12, WBP2, UBE2J2, SNAPC2, UBE2M, TNIP2, RAB1B, ZNHIT2, PRELID1, DDA1, NR1H2, MRPS34, TRADD, CCDC61, RAB5IF, MPST, ATP6V0C, KEAP1, RFNG, PLCD1, R3HDM4, ELMO3, KLF16, TSEN34, UBTD1,
HOXC13, RIN1, ERF, ZFTRAF1, PPP1R35, RNH1, ZNF598, MOB2, RELL2, SIRT6, NUBP2, GFER, VPS37C, IRX4, RPL29, STK16, SDF2L1, INO80B, EPN1, URM1, TNFSF9, GNA15, EIF3G, FAM89B, GSK3A,
TMEM259, MRPL4, CBLC, ATP5F1D, LRRC73, CHLSN, MCAT, STARD3, MZT2A, SLC75A1, TMEM191A, PPP1R16A, BAK1, ZNF358, IRAK1, STX10, ZDHHC1, RPL27A, SENP3, RALY, AAMP, C8orf82, JOSD2, ABHD16B, SSH3,
ALDH4A1, ECSIT, PKP3, CAPN1, OPLAH, MGAT4B, SGTA, YKT6, GRINA, TPD52L2, SERPINF2, MSLNL, SERINC2, PLEKHF1, PUSL1, TMBIM1, CHCHD10, S100A14, MICALL1, ARL4D, PPP2R5B, LEMD2, AUP1, WASH7P, AP2S1,
METTL26, RAB5C, NAPA, MSLN, INO80E, PIN1, MAP1LC3A, NHLRC1, JTB, TMEM52, KDF1, MANF, GET3, AC018755.16, PRKCZ, EMD, SLC52A2, UBAP1, GPR137, RPS19BP1, FZR1, EEF1D, JMJD7, CSNK1G2, TMEM256-PLSCR3,
AGPAT2, MLST8, RELA, PSMD8, ADISSP, SHKBP1, UBALD2, RAB35, ITPKC, SLX9, MRPL23, POLDIP2, CD164L2, NUDT8, UBXN1, CTB-60B18.23, DGKZ, SLC27A4, DNAJC4, PORCN, AC131097.4, TP53I13, TUSC2, CEBPB, WDTC1
